ciliary neurotrophic factor-mediated signaling pathway
Canis lupus familiaris, Gene Ontology annotations

The series of molecular signals initiated by the binding of a ciliary neurotrophic factor (CNTF) to its receptor on the surface of a target cell, and ending with the regulation of a downstream cellular process, e.g. transcription.

Identifier: GO:0070120
Synonyms: ciliary neurotrophic factor-mediated signalling pathway; CNTF-mediated signaling pathway
Parent terms: is a cytokine-mediated signaling pathway
Aspect: biological process
Evidence codes: IBA biological aspect of ancestor; IEA electronic annotation

Genes annotated directly (1):
- CNTFR (ciliary neurotrophic factor receptor): involved in, IBA; IEA

Genes annotated directly: involved in, IEA (6):
- JAK1 (Janus kinase 1)
- STAT3 (signal transducer and activator of transcription 3)
- IL6R (interleukin 6 receptor)
- JAK2 (Janus kinase 2)
- LIFR (LIF receptor subunit alpha)
- ZFP91 (ZFP91 zinc finger protein, atypical E3 ubiquitin ligase)
